Compound: PD170602
Species: Homo sapiens
Database: Probes & Drugs

Targets (4):
- LOX (lysyl oxidase): biochemical pActivity 5.7
- AOC3 (amine oxidase copper containing 3): biochemical pActivity 5.1
- LOXL2 (lysyl oxidase like 2): covalent; biochemical pActivity 7.0; cellular pActivity 7.0
- DAO (D-amino acid oxidase): biochemical pActivity 5.4
